Aortic Calcification
Mus musculus, Rat Genome Database disease ontology annotations

Calcification of the aorta involves early deposition of calcium in the formation of an atherosclerotic plaque.

Identifier: DOID:9000815
Synonyms: aorta calcification; aortic artery calcification
Parent terms: is a hereditary arterial and articular multiple calcification syndrome; is a Vascular Calcification
Evidence codes: IEP expression pattern; IMP mutant phenotype; ISO sequence orthology

Genes annotated directly (11):
- Ager (advanced glycosylation end product-specific receptor): ISO PMID:23497312
- Agt (angiotensinogen): ISO PMID:23291307
- Atp5f1d (ATP synthase F1 subunit delta): treatment, ISO PMID:26047104
- Enpp1 (ectonucleotide pyrophosphatase/phosphodiesterase 1): IMP PMID:15625282
- Grp (gastrin releasing peptide): treatment, IEP PMID:32192106
- Gsn (gelsolin): disease progression, ISO PMID:26941566
- Runx2 (runt related transcription factor 2): treatment, ISO PMID:29420074
- Sod1 (superoxide dismutase 1, soluble): ISO PMID:25430697
- Sod2 (superoxide dismutase 2, mitochondrial): ISO PMID:25430697
- Trappc12 (trafficking protein particle complex 12): ISO from ClinVar PMID:25741868
- Vkorc1 (vitamin K epoxide reductase complex, subunit 1): susceptibility, ISO PMID:19884975
